Organism: Gallus gallus
Source: Gene Ontology annotations
Aspect: biological process
Evidence codes: IEA electronic annotation; ISS sequence or structural similarity

Genes annotated directly (2):
- RAB11A (RAB11A, member RAS oncogene family): involved in, IEA; ISS
- RAB11FIP3 (RAB11 family interacting protein 3): involved in, IEA

Further genes annotated to more specific terms (7):
- APC (APC, WNT signaling pathway regulator)
- BICD1 (BICD cargo adaptor 1)
- CEP250 (centrosomal protein 250)
- NSFL1C (NSFL1 cofactor)
- NUP62CL (nucleoporin 62 C-terminal like)
- PARD6A (par-6 partitioning defective 6 homolog alpha (C. elegans))
- UBXN2B (UBX domain protein 2B)

GO term: regulation of protein localization to centrosome
Any process that modulates the frequency, rate or extent of protein localization to centrosome.
Identifier: GO:1904779
Synonyms: regulation of protein localisation to centrosome
Parent terms: is a regulation of protein localization
Regulates: regulates protein localization to centrosome
Child terms with annotated genes: negative regulation of protein localization to centrosome (2); positive regulation of protein localization to centrosome (5)
